Organism: Candida tropicalis MYA-3404
Source: Gene Ontology annotations
Aspect: molecular function
Evidence codes: IEA electronic annotation

Genes annotated directly (2):
- GLT1 (glutamate synthase (NADH)): enables, IEA
- PDX3 (pyridoxamine-phosphate oxidase): enables, IEA

Further genes annotated to more specific terms (8):
GCV2, CTRG_03198, AMO2, GDH3, DAO1, GDH2, AMO1, IFG3

GO term: oxidoreductase activity, acting on the CH-NH2 group of donors
Catalysis of an oxidation-reduction (redox) reaction in which a CH-NH2 group acts as a hydrogen or electron donor and reduces a hydrogen or electron acceptor.
Identifier: GO:0016638
Parent terms: is a oxidoreductase activity
Child terms with annotated genes: glutamate synthase activity (1); oxidoreductase activity, acting on the CH-NH2 group of donors, NAD or NADP as acceptor (3); oxidoreductase activity, acting on the CH-NH2 group of donors, oxygen as acceptor (6); oxidoreductase activity, acting on the CH-NH2 group of donors, disulfide as acceptor (1)
